Factor: npp-13 (Nuclear pore protein)
Species: Caenorhabditis elegans
Database: ChIP-Atlas target genes
Method: ChIP-seq peaks within 1 kb of the transcription start site, averaged over public experiments; at most 1,000 genes are listed

Genes ranked by mean peak score (1000):
frm-7, F55C5.17, C04A11.5, sre-23, T13C5.6, C14F11.7, F55A11.6, chst-1, C41C4.9, snx-17, T02E1.2, cfim-2, D1046.2, mpk-2, pdl-1, col-181, klp-6, cye-1, B0284.3, ZC455.1, mrps-28, gcy-33, cpr-9, nhr-255, wdr-83,
F33G12.3, F28H6.7, ZK1321.4, W03C9.2, W03C9.1, ets-5, ints-8, gst-27, gst-26, C04A2.15, twk-5, egl-17, wrt-3, ZK816.3, pcrg-1, E04F6.6, C14B9.3, cyn-3, Y75B12B.11, twk-48, M04B2.7, haf-9, K05F1.6, dhs-8, K02C4.2,
W01D2.3, mom-1, lev-9, C01C4.3, ser-2, T27A3.8, F12D9.2, sec-15, C28G1.2, dos-1, F47E1.1, nfm-1, anmt-2, D2096.7, F59C12.4, frm-5.2, nhr-41, M02F4.2, cblc-1, ZK546.2, ZK546.19, col-85, ppat-1, smvt-1, R11.4,
unc-58, W09G10.9, atgp-2, flp-23, Y57G11C.8, mma-1, aqp-9, bed-1, clec-223, ftn-1, nas-10, tba-7, Y4C6B.3, spe-15, T04D3.8, fbxl-4, C17H11.4, F31B12.3, try-3, best-9, ZC412.5, ZC412.10, Y8A9A.2, serp-1.1, Y55F3BR.6,
pho-4, sre-13, inft-2, Y22D7AL.6, F57A10.2, C04C11.25, col-185, F42F12.14, F42F12.11, Y54G2A.45, srh-269, mpz-3, spig-12, F14B6.3, rpl-3, clec-126, srd-44, rocf-1, pqn-71, ZK622.4, cox-6A, F08G5.3, thum-1, lim-8, sor-3,
T04B8.1, F22B7.9, mdf-2, C29F7.2, C16B8.3, twk-13, fbxb-3, cutl-23, T25E4.1, tasp-1, rnf-113, K01G5.10, gasr-8, cct-8, Y55F3AR.2, pacl-1, R04E5.7, C27A2.12, C53B7.6, K01A12.3, Y65A5A.1, psmd-9, hrpl-1, C44B7.11, rps-28,
Y41D4B.4, F02E11.7, C35E7.9, tba-1, cox-5B, F14F7.5, col-54, dgs-1, F22G12.4, ZK154.6, ZK154.5, seld-1, mrck-1, Y25C1A.8, Y17D7C.2, Y105C5B.9, dur-1, ZK1248.17, H41C03.3, grl-26, shc-3, col-52, C03F11.4, gcy-35, T04D3.5,
C11E4.8, upp-1, ajm-1, snf-7, pcyt-2.1, T08G5.3, his-18, his-17, frpr-13, C28A5.6, saeg-1, C50F7.5, bet-2, rpn-8, mrps-6, ZK622.1, tpra-1, srw-85, sre-40, ceh-2, his-60, his-59, nhr-121, ZC262.4, Y43F8B.2,
lbp-2, lbp-1, F13C5.2, spe-9, T26C11.2, txt-4, Y43D4A.5, his-6, his-5, his-39, F01G4.4, cbp-1, T24B8.3, Y82E9BR.18, Y54B9A.1, rfgp-1, cmtr-1, cfz-2, myrf-2, C52G5.2, vang-1, ZK380.6, Y40A1A.3, eif-2Bgamma, thoc-7,
nra-3, Y105C5A.10, rpl-15, lron-14, his-64, his-63, his-56, his-55, his-46, his-45, col-165, col-122, K11H12.8, K11H12.1, gtnt-47, lin-9, Y53F4B.7, Y51H7BR.8, B0250.18, hsp-16.49, hsp-16.11, pph-5, his-50, his-49, his-28,
his-27, his-66, his-65, his-58, his-57, his-47, cyp-31A2, hsp-3, F41F3.8, F41F3.3, C15H9.5, Y38E10A.24, Y38E10A.22, fust-1, alh-12, Y71A12C.2, his-2, his-1, his-40, his-38, mdt-26, ift-43, fut-3, his-33, his-32,
his-31, his-30, tyr-6, Y105C5A.1, rga-2, flcn-1, col-119, C24H11.2, C24H11.1, Y39B6A.7, R11A5.6, B0035.21, ddx-17, aip-1, rpl-35, Y57G11C.22, sws-1, mrps-35, col-154, gtnt-32, srbc-38, oac-30, nhr-247, coel-1, T05H10.1,
trap-2, ile-2, col-7, C15A11.4, mdt-22, his-4, his-3, clpp-1, cox-5A, col-139, F41F3.1, glh-2, smrn-1, C55B7.11, hil-2, dpy-4, ZK682.7, Y60A9A.1, K09E9.1, F13C5.1, W09G12.9, egg-5, tos-1, cht-4, F54D5.5,
swsn-7, srg-34, sqt-3, ndc-80, col-2, ZC395.11, W01B6.8, F23A7.1, spat-2, eef-1A.2, sqd-1, fbxl-2, his-24, hsp-60, Y54G2A.44, Y22D7AL.10, eat-16, dpy-8, col-36, Y70C5A.2, sms-3, rgs-8.2, rgs-8.1, prhg-1, F22F1.3,
col-183, col-13, col-12, col-90, F44E5.4, unc-7, rol-6, his-48, col-125, K04H8.3, F54E4.3, C06A6.2, nurf-1, gob-1, K09C6.2, srz-58, srh-18, rsy-1, hex-3, fbxb-85, col-91, col-161, ZC262.7, Y53H1A.2, tmie-1,
Y17G7B.21, nosr-1, T19H12.2, ndx-2, F57B1.9, C17D12.5, hecw-1, elmd-1, his-8, his-7, egl-30, clec-122, abu-11, C53H9.4, etr-1, lelo-2, aat-3, hsp-16.1, dpy-17, T26A8.4, pdtf-1, znf-207, puf-9, nra-2, lin-53,
frpr-7, col-14, col-126, col-114, atat-2, T28D9.11, T28D9.1, F47B8.4, F47B8.18, F39B3.3, col-179, T24A6.1, C28C12.1, nsph-3.1, W03G1.5, zip-2, srab-10, pqn-54, pat-12, fpn-1.2, F23A7.8, F23A7.4, dpy-14, col-127, F46A8.6,
F46A8.3, srh-104, srg-26, npp-8, kin-29, iff-2, grl-3, daf-7, cpr-4, col-37, col-162, Y38E10A.1, Y2H9A.6, F54C9.14, C53C11.4, dip-2, hrpf-2, bli-6, atx-2, ecps-1, tbx-2, pfn-2, din-1, rpl-29, B0513.4,
twf-2, ssq-4, T28H11.7, col-160, col-159, unc-60, ssq-2, F53E2.2, vha-3, vha-11, srz-97, sam-10, ppm-2, nlp-4, kin-1, hmp-1, his-70, clec-57, adm-2, ZC506.1, Y38F2AL.12, F59C6.18, F19B6.3, BE10.5, BE10.3,
tbc-6, imp-2, gei-4, enpl-1, clx-1, ugt-50, lips-7, col-77, Y48G10A.2, F57G12.1, cri-3, col-50, clpf-1, T28F2.1, col-164, wip-1, rps-19, myrf-1, larp-1, hsr-9, M163.1, vab-10, syd-2, his-62, his-61,
fubl-1, crt-1, T21H3.5, tni-1, sto-1, dim-1, col-129, ZK484.3, Y53F4B.19, Y53F4B.17, W03C9.6, drap-1, M01D7.9, wapl-1, htz-1, daf-31, K07H8.2, nucl-1, his-54, his-53, his-52, his-51, his-22, his-21, his-20,
his-19, col-89, VB0393L.2, T22C1.11, T09B4.5, F09C8.2, col-140, txt-14, ssb-1, srx-28, srv-11, qns-1, neto-1, flh-3, fipr-21, egl-3, cut-2, col-124, col-103, R01E6.5, F53B3.5, F53B3.3, F16H6.4, osm-11, ztf-20,
srt-28, Y49E10.29, Y43F8B.1, srf-5, C24B9.3, col-35, col-178, F54E12.2, uso-1, rpn-12, rad-23, panl-3, coa-7, arl-5, znf-236, Y38H8A.7, map-1, let-526, flh-1, F46H5.2, mog-4, dpy-7, cyp-13A11, col-98, fbxo-11.2,
ntl-2.1, F23B12.1, spe-48, rol-8, rbm-7, rack-1, nmt-1, mspn-1, hyl-2, spgt-1, R10H10.4, M01H9.5, C37A5.7, C14A11.9, txt-1, col-74, col-68, Y53F4B.26, ssq-1, pqn-51, hrpa-1, K11D12.14, F42A6.6, D1086.9, met-1,
col-166, C43E11.12, snrp-40.1, inx-3, egas-1, col-42, F08G12.3, grl-16, Y34D9A.3, idpc-2, rab-14, nipi-3, F25B5.6, unc-84, tag-30, sec-24.1, mrpl-38, let-92, ech-2, vps-39, unc-43, tra-2, set-4, rom-3, ncs-4,
grl-23, epg-7, cnnm-2, algn-5, ZK418.5, Y45G5AM.9, T05C7.7, idpa-3, R04E5.9, F49H6.8, F49H6.5, F49H6.12, tag-340, npp-4, nhl-2, Y39E4B.6, K06C4.1, F07B7.8, arc-1, C25F6.1, dpy-5, col-97, cls-2, R107.5, syp-4,
cav-1, H27M09.5, F53B6.7, F53B6.4, scd-1, M70.1, lon-3, brd-1, arf-1, pkhm-2, K04C2.2, F54F2.6, ugt-3, ucr-2.1, smg-8, selt-1.1, sams-1, ndk-1, mig-39, lep-2, grl-7, egrh-2, cyn-8, ctl-3, crh-2,
col-180, col-176, col-158, col-150, col-149, Y51F10.4, T28B8.1, M151.1, F40G12.4, cert-1, F15E6.3, F11E6.4, epic-1, F11C7.6, rps-10, plrg-1, asp-6, asp-12, M01F1.9, F29A7.3, tmem-39, B0379.7, B0379.1, his-34, his-29,
dmd-6, Y51H4A.25, mrpl-12, mek-1, eat-17, Y39A1A.22, Y39A1A.21, Y39A1A.20, Y38F2AR.10, unc-73, eel-1, C02F12.8, ears-2, Y59A8B.24, T07D3.9, uncp-18, trap-3, sqt-2, sec-61.B, rpoa-12, pas-1, dhs-22, abu-14, eif-4A3, enee-1,
spe-6, Y66D12A.21, K09B11.4, ulp-4, twk-10, tub-2, srh-41, scpl-3, rgs-6, pqn-79, pqn-76, msp-50, lipl-4, jtr-1, irld-8, irld-39, hsp-12.3, hpa-1, grl-17, col-156, col-155, col-137, ceh-54, ceh-22, asp-3,
acr-2, Y77E11A.7, Y74C10AR.2, Y71G12A.5, Y116A8B.1, T23D8.3, K12C11.1, K03B8.14, K03B8.11, K01A6.8, F58H7.1, F47G3.3, F38E11.9, F18H3.1, F16G10.6, F15G9.5, C46F11.4, gpb-1, Y87G2A.16, F44E5.17, pqn-80, kqt-1, cpf-2, Y37E3.30, zipt-2.2,
his-68, his-67, dpy-13, col-117, ari-1.4, alg-5, srh-1, mec-7, col-157, cki-1, car-1, K04B12.2, srw-79, skr-15, mdl-1, Y13C8A.1, F39G3.3, gtnt-28, F36D4.5, mesp-1, acdh-13, Y47D7A.13, ubc-6, tpi-1, tag-275,
sri-39, sax-7, rpl-41.2, rpl-41.1, nhr-47, mop-25.1, mltn-9, mlcd-1, lin-10, gnrr-1, dnj-19, col-19, col-174, col-108, aka-1, Y80D4G.2, Y67D8C.22, Y43C5B.2, rcd-1, aaim-1, T06C12.14, R07E3.1, H37A05.4, F46C8.1, F35C5.1,
F33H12.7, F23H12.7, F23H12.10, C45H4.14, tim-1, oac-1, grk-1, Y75B8A.23, F19C6.2, tkt-1, cebp-1, F19B2.6, col-51, phdh-1, xbp-1, snr-4, mig-38, Y38H8A.1, F40F11.3, sssh-1, nrde-2, grl-25, atad-3, rpl-13A, efl-3,
daf-16, T02E9.5, lias-1, tbc-1, rps-3A, ifet-1, his-73, gsp-3, grl-6, fah-1, col-130, col-120, Y11D7A.10, W09H1.4, W09H1.3, W09C3.2, K10C2.6, flwr-1, vha-2, vha-1, tcer-1, scrm-6, rnt-1, ram-2, pis-1,
phip-1, nhx-8, nhr-51, nhl-3, mcd-1, lin-36, itx-1, hil-5, gly-12, fbxa-108, dgat-2, copd-1, col-62, cnk-1, clec-250, cids-2, cal-5, acer-1, ZK1127.5, Y41C4A.21, Y41C4A.18, Y38C1AA.7, Y38C1AA.19, Y105E8A.28, T05B9.1,
R11.3, F55A11.4, F28H1.5, F19C7.8, F10D7.11, agns-1, C15A11.7, ugt-46, pde-3, clec-45, abu-12, Y18D10A.4, F49F1.12, F49F1.11, F47B3.6, F47B3.1, F36A4.5, F07C4.10, vps-15, spc-1, pot-3, hmg-12, grd-7, egl-4, drl-1,
daf-19, col-88, col-101, chd-7, ssq-3, got-2.2, cyp-33C2, col-184, ZC477.7, dph-7, decr-1.1, CC8.2, sld-2, pola-1, larp-5, gpd-1, fkb-5, col-144, col-10, faxc-2, T09F3.4, rps-16, mut-15, let-70, klc-1,
fib-1, col-135, atg-7, Y52B11A.19, rpl-10a, fbxb-116, drsh-1, dmsr-15, col-167, col-142, col-141, clec-148, Y71F9AL.9, Y54G11A.2, R02F2.6, R02F2.5, zen-4, tyr-3, ssp-19, spat-3, ser-5, sec-61.G, scpl-1, sax-1, prmn-1,
otub-1, msp-63, msp-142, math-7, lgl-1, lgc-22, klp-13, hsd-2, hlh-2, hint-1, grl-4, gmps-1, erd-2.1, elt-3, dpf-3, die-1, col-44, cap-2, ain-2, ahcy-1, abl-1, Y54G2A.76, Y43F8B.28, Y43F8B.18, Y43F8B.17
